GO term: skeletal muscle satellite cell activation
Species: Bos taurus
Database: Gene Ontology annotations
Description: The change of a skeletal muscle satellite cell from a mitotically quiescent to a mitotically active state following exposure to some activating factor such as a cellular or soluble ligand. In adult muscle, satellite cells become activated to divide and differentiate in response to muscle damage.
Identifier: GO:0014719
Parent terms: is a cell activation
Aspect: biological process
Evidence codes: IEA electronic annotation

Genes annotated directly (1):
- EPHB1 (EPH receptor B1): involved in, IEA
